Disease: cystic fibrosis
Species: Caenorhabditis elegans
Database: Alliance of Genome Resources disease annotations
Description: A syndrome that is characterized by the buildup of thick, sticky mucus that can damage many organs.
Identifier: DOID:1485
Synonyms: CF; CFM1; cystic fibrosis of pancreas; fibrocystic disease of pancreas; mucoviscidosis; pancreas fibrocystic disease
Parent terms: is a autosomal recessive disease; is a syndrome; is a pancreas disease; is a intestinal obstruction; is a lung disease; is a Infant, Newborn, Diseases
Evidence codes: IEA electronic annotation

Associated genes (58):
- pgp-5 (P-GlycoProtein related): implicated via orthology, IEA based on STE6 (Sce)
- C55C3.1 (BPI2 domain-containing protein): marker via orthology, IEA based on LBP (Hsa)
- sulp-8 (STAS domain-containing protein): implicated via orthology, IEA based on SLC26A9 (Hsa)
- mec-4 (Degenerin mec-4): implicated via orthology, IEA based on SCNN1A (Hsa); IEA based on Scnn1b (Mmu)
- asic-1 (Degenerin-like protein asic-1): implicated via orthology, IEA based on Scnn1b (Mmu)
- mif-1 (L-dopachrome isomerase): implicated via orthology, IEA based on MIF (Hsa)
- skpo-1 (Peroxidase skpo-1): implicated via orthology, IEA based on MPO (Hsa)
- nhx-2 (Na(+)/H(+) exchanger protein 2): implicated via orthology, IEA based on SLC9A3 (Hsa)
- pgp-9 (P-GlycoProtein related): implicated via orthology, IEA based on STE6 (Sce)
- rhgf-2 (DH domain-containing protein): implicated via orthology, IEA based on PLEKHG6 (Hsa)
- del-4 (Amiloride-sensitive sodium channel): implicated via orthology, IEA based on Scnn1b (Mmu); IEA based on SCNN1A (Hsa)
- nhr-2 (Nuclear hormone receptor family member nhr-2): marker via orthology, IEA based on PPARA (Hsa)
- gcs-1 (Glutamate--cysteine ligase): implicated via orthology, IEA based on GCLC (Hsa)
- pgp-6 (P-GlycoProtein related): implicated via orthology, IEA based on STE6 (Sce)
- nhx-3 (putative Na(+)/H(+) antiporter nhx-3): implicated via orthology, IEA based on SLC9A3 (Hsa)
- Y46B2A.3 (Fibrinogen C-terminal domain-containing protein): marker via orthology, IEA based on MUC1 (Hsa)
- hsp-60 (Chaperonin homolog Hsp-60, mitochondrial;Heat shock protein 60): marker via orthology, IEA based on HSPD1 (Hsa)
- pgp-12 (P-GlycoProtein related): implicated via orthology, IEA based on STE6 (Sce)
- pgp-8 (P-GlycoProtein related): implicated via orthology, IEA based on STE6 (Sce)
- C32B5.7 (Peptidase C1A papain C-terminal domain-containing protein): marker via orthology, IEA based on CTSS (Hsa)
- mrp-6 (Multidrug resistance-associated protein lethal(2)03659): implicated via orthology, IEA based on Cftr (Dme)
- C05C9.1 (BPI2 domain-containing protein): marker via orthology, IEA based on LBP (Hsa)
- gst-23 (Glutathione S-transferase): implicated via orthology, IEA based on GSTM1 (Hsa)
- cht-1 (putative endochitinase): implicated via orthology, IEA based on CHIT1 (Hsa)
- skpo-2 (peroxidase): implicated via orthology, IEA based on MPO (Hsa)
- clh-4 (Chloride channel protein): implicated via orthology, IEA based on Clcn2 (Rno)
- pgp-1 (Multidrug resistance protein pgp-1): implicated via orthology, IEA based on STE6 (Sce)
- hsp-1 (Heat shock protein hsp-1): implicated via orthology, IEA based on HSPA1A (Hsa)
- snf-6 (Sodium-dependent acetylcholine transporter): implicated via orthology, IEA based on SLC6A14 (Hsa)
- srp-8 (Serpin domain-containing protein): implicated via orthology, IEA based on SERPINA3 (Hsa)
- sulp-7 (SLC26A/SulP transporter domain-containing protein;STAS domain-containing protein): implicated via orthology, IEA based on SLC26A9 (Hsa)
- clh-2 (Chloride channel protein): implicated via orthology, IEA based on Clcn2 (Rno)
- unc-8 (Degenerin unc-8): implicated via orthology, IEA based on SCNN1A (Hsa); IEA based on Scnn1b (Mmu)
- pgp-3 (Multidrug resistance protein pgp-3): implicated via orthology, IEA based on STE6 (Sce)
- cri-2 (Putative metalloproteinase inhibitor tag-225): marker via orthology, IEA based on TIMP1 (Hsa)
- gst-10 (Glutathione S-transferase P 10;glutathione transferase): implicated via orthology, IEA based on GSTM1 (Hsa); IEA based on GSTM1 (Hsa), GSTM3 (Hsa)
- nhx-9 (putative Na(+)/H(+) antiporter nhx-9): implicated via orthology, IEA based on SLC9A3 (Hsa)
- mec-10 (Degenerin mec-10): implicated via orthology, IEA based on Scnn1b (Mmu); IEA based on SCNN1A (Hsa)
- C47E12.3 (alpha-1,2-Mannosidase): implicated via orthology, IEA based on MNL1 (Sce)
- asic-2 (Degenerin-like protein asic-2): implicated via orthology, IEA based on Scnn1b (Mmu)
- F01G10.10 (BPI2 domain-containing protein): marker via orthology, IEA based on LBP (Hsa)
- pgp-13 (P-GlycoProtein related): implicated via orthology, IEA based on STE6 (Sce)
- nhx-6 (Sodium/hydrogen exchanger): implicated via orthology, IEA based on SLC9A3 (Hsa)
- del-1 (Amiloride-sensitive sodium channel subunit alpha;Degenerin del-1): implicated via orthology, IEA based on SCNN1A (Hsa); IEA based on Scnn1b (Mmu)
- deg-1 (Degenerin deg-1): implicated via orthology, IEA based on Scnn1b (Mmu)
- mlt-7 (Peroxidase mlt-7 light chain): implicated via orthology, IEA based on MPO (Hsa)
- T19C3.5 (LBP/BPI/CETP family protein): marker via orthology, IEA based on LBP (Hsa)
- cnp-2 (Calcineurin-interacting protein 2): marker via orthology, IEA based on MUC1 (Hsa)
- clh-3 (Chloride channel protein;Chloride channel protein clh-3): implicated via orthology, IEA based on Clcn2 (Rno)
- C06E8.5 (Lipid-binding serum glycoprotein C-terminal domain-containing protein): marker via orthology, IEA based on LBP (Hsa)
- K03B8.6 (uncharacterized protein): marker via orthology, IEA based on MMP9 (Hsa)
- pgp-4 (P-GlycoProtein related): implicated via orthology, IEA based on STE6 (Sce)
- pgp-7 (P-GlycoProtein related): implicated via orthology, IEA based on STE6 (Sce)
- glb-14 (Globin domain-containing protein): implicated via orthology, IEA based on HBB (Hsa)
- pgp-11 (P-GlycoProtein related): implicated via orthology, IEA based on STE6 (Sce)
- unc-105 (Degenerin-like protein unc-105): implicated via orthology, IEA based on Scnn1b (Mmu)
- pgp-2 (ABC-type xenobiotic transporter): implicated via orthology, IEA based on STE6 (Sce)
- glb-34 (Globin domain-containing protein): implicated via orthology, IEA based on HBB (Hsa)
